Organism: Homo sapiens
Source: Enrichr library Rare Diseases AutoRIF ARCHS4 Predictions
Set type: genes associated with a disease
Resource: https://amp.pharm.mssm.edu/geneshot/

Genes (200):
RPS6KA4, AGPAT3, SDF4, DNAJC5, PPARD, GNB2, MAPKAPK2, PIM3, MALL, REXO1, SPRYD3, ZBED10P, PPIF, ITPK1, UBE2M, TMEM54, ZNF787, SLC9A1, SURF4, MGAT1, SCAF1, RNH1, TMEM250, BCAP31, PACSIN2,
CTSA, PLEKHM2, CHGA, EFHD2, MAN2B1, RELB, NAGLU, CYFIP1, ZBTB45P2, CAPN1, ACTN4, RNPEP, TAGLN2, CENPB, LRRC59, MAFK, ATP6V0C, GAA, CEP170B, NBL1, GRINA, SQOR, PPP6R1, MAFG, PRR15L,
CDX2, SIRPA, NUCB1, TBC1D9B, CLPTM1, CANT1, USF2, TAOK2, TNFRSF1A, RXRA, DPP7, ARF1, CLCN7, CHPF2, CAMTA2, PRPF19, CLDN7, OGFR, METRNL, PI4K2A, KLF16, ZNF598, SLC4A2, SNX9, ARF3,
TGFB1, GPX1, LRP10, STXBP2, TMBIM1, PTPN23, WDR81, GATAD2A, RAB5C, MAFB, CTSZ, PNPLA6, CERS2, NCLN, FBRS, CD81, ELMO3, SLC27A4, ABHD12, PTPA, PKP3, MAPK13, TMEM127, MVP, GSK3A,
TICAM1, FCGRT, CLUH, ZBTB7A, MAP2K2, RAB35, KIAA0930, TMEM259, EPN1, PGAP6, GAK, CDC42EP1, CLTB, IPMK, LRRC61, APH1A, CD68, IRAK1, SGK1, ANXA11, KIAA2013, ANPEP, CORO1B, ADAM15, NACC1,
ERF, SLC17A5, MARK2, GAS2L1, ZNF777, PLCB3, FAM120A, ATP1A1, MAX, SH3BP5L, NELFB, ATP1B1, CEBPB, ABR, KCNQ1, ZDHHC5, WBP2, SRXN1, GRN, EPB41L3, GIPC1, VPS37C, ZNF865, INF2, CTDSP1,
NIBAN2, CSNK1G2, INTS1, RPS6KA1, CTSD, SBNO2, HTATIP2, MOGS, SH3GLB2, OAZ1, AKT1S1, VDR, MYO1D, MGAT4B, ST14, CHMP4B, TOLLIP, FLII, PDXK, SLC36A1, MEPCE, DDX54, INPP5J, MISP, LAMP1,
AP1B1, CTDNEP1, MIR1199, BCL3, CAPNS1, SZRD1, RAB1B, PAX1, SLC10A3, MINK1, HEXB, TPCN1, TFE3, TBC1D2, ENDOD1, ESRRA, PPP1R12C, SERINC2, UPF1, TUBA4A, ABCD1, ANAPC2, DNM2, AP3D1, SQSTM1

Gene set: Familial hypocalciuric hypercalcemia
